Gene set: Role of phospholipids in phagocytosis
Species: Homo sapiens
Database: Harmonizome dataset Reactome Pathways 2014
Link: http://www.reactome.org/PathwayBrowser/#/R-HSA-2029485
Set type: pathway

Genes (59):
- IGLC6 (immunoglobulin lambda constant 6)
- PLPP5 (phospholipid phosphatase 5)
- IGLV2-11 (immunoglobulin lambda variable 2-11)
- IGLV4-69 (immunoglobulin lambda variable 4-69)
- IGLV7-43 (immunoglobulin lambda variable 7-43)
- IGLV3-22 (immunoglobulin lambda variable 3-22)
- IGHG1 (immunoglobulin heavy constant gamma 1 (G1m marker))
- ITPR3 (inositol 1,4,5-trisphosphate receptor type 3)
- IGLV4-60 (immunoglobulin lambda variable 4-60)
- PIK3CB (phosphatidylinositol-4,5-bisphosphate 3-kinase catalytic subunit beta)
- IGHV7-81 (immunoglobulin heavy variable 7-81 (non-functional))
- IGLV1-40 (immunoglobulin lambda variable 1-40)
- PIK3R1 (phosphoinositide-3-kinase regulatory subunit 1)
- PLD1 (phospholipase D1)
- PLD2 (phospholipase D2)
- IGLV8-61 (immunoglobulin lambda variable 8-61)
- IGLV2-33 (immunoglobulin lambda variable 2-33 (non-functional))
- PRKCD (protein kinase C delta)
- ITPR2 (inositol 1,4,5-trisphosphate receptor type 2)
- IGLV3-12 (immunoglobulin lambda variable 3-12)
- PIK3CA (phosphatidylinositol-4,5-bisphosphate 3-kinase catalytic subunit alpha)
- IGLV4-3 (immunoglobulin lambda variable 4-3)
- FCGR1A (Fc gamma receptor Ia)
- IGLV5-37 (immunoglobulin lambda variable 5-37)
- IGLV3-25 (immunoglobulin lambda variable 3-25)
- ITPR1 (inositol 1,4,5-trisphosphate receptor type 1)
- IGLV2-18 (immunoglobulin lambda variable 2-18)
- IGLC1 (immunoglobulin lambda constant 1)
- PLD3 (phospholipase D family member 3)
- IGLV1-44 (immunoglobulin lambda variable 1-44)
- IGLC3 (immunoglobulin lambda constant 3 (Kern-Oz+ marker))
- IGKC (immunoglobulin kappa constant)
- PIK3R2 (phosphoinositide-3-kinase regulatory subunit 2)
- IGHG4 (immunoglobulin heavy constant gamma 4 (G4m marker))
- IGKV4-1 (immunoglobulin kappa variable 4-1)
- IGLV11-55 (immunoglobulin lambda variable 11-55 (non-functional))
- IGLV7-46 (immunoglobulin lambda variable 7-46)
- PRKCE (protein kinase C epsilon)
- FCGR2A (Fc gamma receptor IIa)
- PLPP4 (phospholipid phosphatase 4)
- IGLV5-45 (immunoglobulin lambda variable 5-45)
- IGLV3-16 (immunoglobulin lambda variable 3-16)
- IGLV1-36 (immunoglobulin lambda variable 1-36)
- IGKV1-5 (immunoglobulin kappa variable 1-5)
- PLD4 (phospholipase D family member 4)
- CD247 (CD247 molecule)
- IGLC2 (immunoglobulin lambda constant 2)
- IGLC7 (immunoglobulin lambda constant 7)
- IGHG2 (immunoglobulin heavy constant gamma 2 (G2m marker))
- PLA2G6 (phospholipase A2 group VI)
- SYK (spleen associated tyrosine kinase)
- FCGR3A (Fc gamma receptor IIIa)
- CD3G (CD3 gamma subunit of T-cell receptor complex)
- IGLV3-27 (immunoglobulin lambda variable 3-27)
- PLCG1 (phospholipase C gamma 1)
- IGLV10-54 (immunoglobulin lambda variable 10-54)
- IGLV2-23 (immunoglobulin lambda variable 2-23)
- PLCG2 (phospholipase C gamma 2)
- IGHG3 (immunoglobulin heavy constant gamma 3 (G3m marker))
